GO term: respiratory chain complex II (succinate dehydrogenase)
Species: Macaca mulatta
Database: Gene Ontology annotations
Description: A part of the respiratory chain, containing the four polypeptide subunits of succinate dehydrogenase, flavin-adenine dinucleotide and iron-sulfur. Catalyzes the oxidation of succinate by ubiquinone. Connects the TCA cycle with the respiratory chain.
Identifier: GO:0045273
Parent terms: is a membrane protein complex; is a respiratory chain complex; is a oxidoreductase complex
Aspect: cellular component
Evidence codes: IBA biological aspect of ancestor; IEA electronic annotation

Genes annotated directly (6):
- LOC702309 (succinate dehydrogenase cytochrome b560 subunit, mitochondrial): part of, IBA; IEA
- SDHA (succinate dehydrogenase complex flavoprotein subunit A): part of, IEA; IBA
- SDHD (succinate dehydrogenase complex subunit D): part of, IEA; IBA
- LOC711326 (succinate dehydrogenase complex, subunit D, integral membrane protein): part of, IBA
- SDHC (succinate dehydrogenase complex subunit C): part of, IBA; IEA
- LOC701966 (succinate dehydrogenase cytochrome b560 subunit, mitochondrial): part of, IBA; IEA
